Organism: Homo sapiens
Source: Rat Genome Database Pathway Ontology annotations
Evidence codes: ISO sequence orthology

Genes annotated directly (1):
- HMOX1 (heme oxygenase 1): ISO PMID:15226268

Pathway: heme degradation pathway
Those metabolic reactions involved in the degradation of heme - an iron-containing compound where the iron is complexed within a porphyrin heterocyclic ring, There are several kinds of hemes depending on the composition of their side chain. Heme serves as a prosthetic group for a number of proteins.
Identifier: PW:0000413
Parent terms: is a heme metabolic pathway
